Organism: Arabidopsis thaliana
Source: Gene Ontology annotations
Aspect: biological process
Evidence codes: IBA biological aspect of ancestor; IMP mutant phenotype

Genes annotated directly (2):
- AT2G37500 (arginine biosynthesis protein ArgJ family): involved in, IBA
- AT4G17830 (Peptidase M20/M25/M40 family protein): acts upstream of or within, IMP PMID:28064246 | involved in, IBA

GO term: L-ornithine biosynthetic process
The chemical reactions and pathways resulting in the formation of ornithine, an amino acid only rarely found in proteins, but which is important in living organisms as an intermediate in the reactions of the urea cycle and in arginine biosynthesis.
Identifier: GO:0006592
Synonyms: ornithine anabolism; ornithine biosynthesis; ornithine formation; ornithine synthesis
Parent terms: is a ornithine metabolic process; is a amino acid biosynthetic process; is a non-proteinogenic amino acid biosynthetic process
